microRNA set: GO0032525 somite rostral caudal axis specification
Species: Homo sapiens
Database: miEAA, miRWalk GO mature

microRNAs (22):
hsa-miR-454-3p hsa-miR-20a-5p hsa-miR-146a-5p hsa-miR-181a-5p hsa-miR-93-5p hsa-miR-483-3p hsa-miR-301a-3p hsa-miR-335-5p hsa-miR-182-5p hsa-miR-199a-5p hsa-miR-155-5p hsa-miR-26a-5p hsa-miR-17-5p hsa-miR-130a-3p hsa-miR-19b-3p hsa-miR-18a-5p hsa-miR-224-5p hsa-miR-19a-3p hsa-miR-124-3p hsa-miR-186-5p hsa-miR-92a-3p hsa-miR-130b-3p
